Organism: Saccharomyces cerevisiae S288C
Source: Saccharomyces Genome Database phenotype annotations

Genes whose perturbation gives this phenotype (1):
- AAC3 (ADP/ATP carrier protein AAC3): null, classical genetics PMID:28404662

Phenotype: utilization of carbon source: increased (lactate)
Parent terms: is a utilization of carbon source: increased
